# organic acid transport

Organism: Saccharomyces cerevisiae S288C
Source: Gene Ontology annotations
Aspect: biological process
Evidence codes: IDA direct assay

The directed movement of organic acids, any acidic compound containing carbon in covalent linkage, into, out of or within a cell, or between cells, by means of some agent such as a transporter or pore.

Genes annotated directly (1):
- PDR12 (ATP-binding cassette multidrug transporter PDR12): involved in, IDA PMID:10419965

Further genes annotated to more specific terms (78):
ADY2, AVT6, AGC1, YPQ2, AVT7, YMC1, RCH1, QDR2, DAL5, PRY3, HEM25, CAT2, PEX11, VSB1, VHT1, PRY2, ODC2, QDR3, YJL193W, CAN1, FSF1, YMC2, YBT1, FEN2, HIP1,
FAT1, MPC2, ORT1, FAA1, YPQ1, FAT3, NPR2, JEN1, YAT2, DIC1, AVT2, MUP1, ERS1, MPC3, ATG22, SLY41, VBA5, FAA2, GAP1, ODC1, TAT1, AVT5, MPC1, SEO1, DIP5,
YIA6, TNA1, AQR1, YHC3, RTC2, CTP1, YCT1, FAA4, AGP1, MUP3, PXA1, PXA2, PUT4, YAT1, TAT2, FPS1, AVT1, PRY1, RSB1, SFC1, BAP2, MRX20, UGA4, AVT3, OAC1,
AVT4, YHM2, GNP1

Identifier: GO:0015849
Parent terms: is a transport
Child terms with annotated genes: carboxylic acid transport (78)
